microRNA: hsa-miR-27b-3p (part 2 of 3)
Species: Homo sapiens
Database: DIANA-TarBase v9

Targets supported by HITS-CLIP, PAR-CLIP, continued:
FLRT2, FLRT3, FMNL2, FMR1, FNBP1, FNBP1L, FNDC3A, FNDC3B, FOS, FOSB, FOXA1, FOXG1, FOXJ3, FOXN2, FOXO3, FOXP4, FRAS1, FRMD6, FRYL, FSTL5, FTO, FUBP3, FUCA1, FXR1, FXR2,
FZD3, G3BP1, GAB1, GALNT1, GALNT11, GALNT5, GALNT7, GAN, GARRE1, GATA2, GATA3, GATA6, GATC, GCN1, GDA, GDAP2, GEMIN4, GET4, GGA1, GGA3, GGNBP2, GIGYF1, GLG1, GLIS2, GLO1,
GLTP, GLUL, GMDS, GMFB, GMPPB, GMPS, GNA13, GNAS, GNB1, GNB4, GNE, GNG12, GNL1, GNPDA2, GNPNAT1, GNS, GOLGA4, GOLGA8A, GOLGB1, GOLM1, GOLPH3L, GON4L, GORASP1, GOSR1, GOT2,
GPAT4, GPD2, GPI, GPNMB, GPR176, GRB10, GRB2, GREB1L, GRIN2D, GRN, GRPEL2, GRSF1, GRWD1, GSK3A, GSK3B, GSPT1, GTF2A1, GTF2B, GTF2H3, GTF2H5, GTF3C4, GTPBP10, GXYLT1, GYS1, GZF1,
H1-2, H1-3, HADHA, HAT1, HBP1, HDAC1, HDHD2, HDLBP, HEATR1, HECTD1, HECTD4, HEG1, HELZ, HGS, HIC2, HIF1AN, HINT3, HIP1, HIPK1, HIPK3, HIRA, HIVEP2, HIVEP3, HMBOX1, HMGA2,
HMGB3, HMGCS1, HMGXB3, HMGXB4, HNRNPA3, HNRNPF, HNRNPK, HOOK1, HOXC11, HP1BP3, HS2ST1, HSD17B12, HSDL1, HSP90AA1, HSPA4, HSPG2, HSPH1, HTATSF1, HTT, HUWE1, HYCC2, HYOU1, IARS1, IARS2, ICE1,
ICMT, ID2, ID3, ID4, IFIT1, IFNAR1, IGF1R, IGF2R, IGSF3, IL13RA1, IL6ST, ILF3, ILK, INA, INIP, INO80D, INPPL1, INSYN1, INTS12, IPMK, IPO13, IPO5, IPO7, IPO8, IPO9,
IQGAP1, IREB2, ISL1, IST1, ITGA5, ITGAV, ITGB4, ITGB8, ITM2B, ITPR1, ITPRID2, ITSN2, IVD, JAG1, JAK1, JARID2, JMJD6, KARS1, KAT6A, KAT6B, KBTBD2, KBTBD8, KCNB2, KCNK1, KCTD12,
KCTD3, KCTD5, KDELR3, KDM2A, KDM3B, KDM4A, KDM5A, KDM6B, KIAA0319L, KIAA1549, KIF13A, KIF1A, KIF1B, KIF1C, KIF20A, KIF20B, KIF21A, KIF2A, KIF2C, KIF3B, KITLG, KLF10, KLF11, KLF3, KLF6,
KLF7, KLHDC10, KLHDC3, KLHDC4, KLHL20, KLHL25, KLHL36, KMT2A, KMT2B, KMT2D, KMT5B, KMT5C, KPNA3, KPNA5, KPNA6, KPNB1, KRAS, KRR1, KRT18, KRT80, KTN1, KYAT1, L1CAM, L3MBTL2, LAMA5,
LAMB1, LAMB2, LAMB3, LAMC1, LAMC3, LAMP2, LARP1, LARP4, LARP4B, LASP1, LBR, LCOR, LCORL, LDLRAD4, LEMD2, LENG8, LIMCH1, LIMK1, LIMK2, LIN54, LIN7C, LIN9, LIPT2, LLGL2, LMAN1,
LMBR1L, LNPEP, LOC128125816, LOC128125822, LONRF1, LRP1, LRP1B, LRP2, LRP6, LRP8, LRPPRC, LRRC58, LRRC8B, LRRC8D, LSM3, LSM8, LTA4H, LTBP1, LTBP2, LTN1, LUC7L2, LYPD3, LYSMD3, MACF1, MACROH2A1,
MAEA, MAGI3, MAN1A1, MAP2K4, MAP3K14, MAP3K5, MAP3K7, MAP3K9, MAP4K3, MAP4K4, MAPK1, MAPK1IP1L, MARCHF3, MARCHF5, MARCHF6, MARCHF7, MARCKS, MARK2, MARK3, MARS1, MARS2, MAST4, MASTL, MAT2B, MATCAP2,
MAVS, MBD1, MBD2, MBOAT2, MBTD1, MCM10, MCM4, MCM6, MCM7, MCU, MDM2, MDM4, MDN1, MEAF6, MED1, MED13, MED13L, MED14, MED20, MEF2A, MEF2D, MEGF8, MET, METAP1, METAP2,
MEX3A, MFGE8, MFHAS1, MFN2, MFSD8, MGA, MGAT5B, MICAL3, MID1IP1, MIER2, MINDY2, MINPP1, MIOS, MIS12, MITF, MKLN1, MLLT1, MLLT10, MLLT3, MLPH, MLXIP, MMGT1, MMS22L, MNT, MOCOS,
MON2, MPHOSPH8, MPPED1, MRPL20, MRPL9, MRPS27, MRPS35, MRPS7, MRTFA, MRTFB, MRTO4, MSH5, MSH6, MSI2, MSL1, MSL2, MTAP, MTARC1, MTCH1, MTCL1, MTCL2, MTDH, MTF1, MTF2, MTFR2,
MTMR1, MTMR3, MTMR4, MTPN, MTSS2, MTUS1, MYBL2, MYCBP2, MYEF2, MYH10, MYH14, MYH9, MYLIP, MYLK, MYNN, MYO5A, MYO9A, MYOF, NAA10, NAA50, NAA60, NAP1L1, NAP1L2, NAP1L4, NAP1L5,
NAV1, NAV2, NBAS, NCAPD2, NCDN, NCEH1, NCKAP1, NCOA2, NCOA3, NCOA5, NCOA7, NCOR1, NDEL1, NDRG1, NDST1, NDUFA3, NDUFAF6, NECAP1, NEK4, NEK7, NELFCD, NEURL4, NF1, NFAT5, NFATC3,
NFE2L1, NFE2L2, NFIC, NFRKB, NFX1, NFYA, NIBAN1, NINJ1, NIPA2, NIPBL, NKRF, NLGN3, NLN, NME1, NMT1, NOC2L, NOL11, NOL8, NOM1, NONO, NOP58, NOTCH2, NOTCH3, NPTN, NPTX2,
NR1D2, NR2C2, NR2F2, NR2F6, NR3C1, NR6A1, NRARP, NRBP1, NRF1, NRIP1, NRP1, NSD1, NSD2, NSD3, NTRK2, NUCB2, NUDT21, NUDT9, NUMBL, NUP133, NUP153, NUP160, NUP205, NUP62, NUP98,
NXT2, OAZ1, OAZ2, ODF2, OGA, OLA1, ONECUT2, ORC5, ORMDL1, OSBPL10, OSBPL11, OSMR, OXR1, OXSR1, P4HB, PACSIN2, PAG1, PAIP1, PAIP2, PALLD, PALM2AKAP2, PALS1, PAMR1, PAN2, PAN3,
PANK1, PANK3, PAPPA, PAPSS1, PARK7, PARP14, PARPBP, PAX9, PBRM1, PCDHA10, PCGF3, PCGF5, PCM1, PCNX1, PDCD11, PDE3B, PDE4DIP, PDE7B, PDHX, PDIA4, PDIK1L, PDK4, PDLIM1, PDPK1, PDS5A,
PDS5B, PEA15, PEAK1, PER2, PEX19, PEX5, PEX6, PFAS, PFKFB2, PFKFB3, PFKFB4, PFKM, PGM1, PHAF1, PHB1, PHC2, PHF12, PHF13, PHF20, PHF3, PHF5A, PHIP, PHLDA1, PHLPP1, PHLPP2,
PHTF2, PIEZO1, PIGU, PIK3CA, PIK3CB, PIK3R4, PIKFYVE, PIP4K2C, PITHD1, PITPNA, PITPNB, PITPNM2, PJA2, PKIA, PKN2, PKP4, PLAGL1, PLAGL2, PLAU, PLD6, PLEKHH1, PLEKHM1, PLOD2, PLOD3, PLPPR2,
PLXNB2, PLXND1, PMPCB, PNMA5, PODXL2, POFUT1, POGLUT3, POGZ, POLDIP3, POLG, POLQ, POLR1A, POLR2B, POLR2H, POLR3A, POLR3B, POLR3D, POM121, POMK, POP4, POPDC3, PPFIA1, PPIF, PPIG, PPIL2,
PPIL4, PPIP5K2, PPM1G, PPM1K, PPME1, PPP1R8, PPP2CA, PPP2R1A, PPP2R1B, PPP2R5C, PPP2R5E, PPP3CA, PPP3R1, PPP4R2, PPP6C, PPTC7, PRAG1, PRDM2, PRDM4, PRDX2, PRELID3A, PRICKLE1, PRKAA1, PRKAA2, PRKCD,
PRKCSH, PRKX, PROSER3, PRPF19, PRPF3, PRPF6, PRR14L, PRR3, PRRC2C, PRTG, PSAP, PSD3, PSEN1, PSMC5, PSMD1, PSMD12, PSMD9, PSME3IP1, PSMG2, PSRC1, PTBP2, PTBP3, PTCD3, PTGES2, PTGFRN,
PTK2B, PTP4A2, PTPA, PTPN18, PTPRF, PUM2, PURB, PVR, PWWP2A, PXDN, PXK, PXN, PYGL, QKI, QRICH1, QSER1, RAB11FIP2, RAB12, RAB21, RAB30, RAB4A, RAB5B, RABEP1, RABGAP1, RABGAP1L,
RAD54B, RAI14, RALGAPB, RALY, RANBP2, RANBP6, RANGAP1, RAP1B, RAP2A, RAP2B, RAPGEF1, RAPGEF2, RAPH1, RARA, RASAL2, RASGRP1, RASSF5, RBBP5, RBBP6, RBM17, RBM25, RBM26, RBM3, RBM38, RBM48,
RBM4B, RC3H1, RC3H2, RCBTB1, RCC2, RCN2, RDX, RECQL4, REEP1, REEP3, REEP4, REEP5, RELT, REPS1, RERE, RETREG2, REV3L, RFTN1, RFX7, RHBDF1, RIC1, RICTOR, RIMOC1, RINT1, RLIM,
RMND5A, RNF10, RNF139, RNF141, RNF145, RNF146, RNF169, RNF182, RNF19A, RNF2, RNF213, RNF41, RNMT, RNPEPL1, RO60, ROCK2, RPA1, RPF1, RPIA, RPL27, RPL37A, RPL7L1, RPN1, RPN2, RPRD2,
RPS14, RPS5, RPS6KA5, RPTOR, RRAGD, RREB1, RRM2, RRP7A, RSBN1L, RSF1, RUBCN, RWDD1, RXRA, RXRB, S100A9, S100PBP, SACK1D, SAFB2, SALL4, SAP30BP, SAR1A, SARAF, SARS1, SAV1, SC5D,
SCAF8, SCAMP4, SCMH1, SCO1, SCRIB, SCRN1, SDAD1, SEC14L1, SEC16A, SEC24A, SEC24B, SEC24C, SEC24D, SEC61A1, SEC62, SECISBP2L, SELENOT, SEMA3B, SEMA4C, SEMA4F, SEMA4G, SEMA6A, SENP1, SENP2, SENP5,
SEPTIN11, SEPTIN7, SEPTIN9, SERBP1, SERP1, SESN1, SESN2, SESN3, SETD3, SETD5, SETX, SF1, SF3A3, SF3B1, SFT2D2, SFXN1, SFXN4, SGMS1, SGPP1, SGTA, SH3RF1, SH3TC2, SHANK2, SHC1, SHISA5,
SHKBP1, SHOC2, SHPK, SHPRH, SHQ1, SIK1, SIK3, SIMC1, SIN3B, SIPA1L1, SIPA1L3, SIRT1, SIX4, SKIC2, SLAIN2, SLC12A6, SLC12A7, SLC16A1, SLC20A1, SLC22A23, SLC25A25, SLC25A39, SLC25A44, SLC30A1, SLC30A7,
SLC35A3, SLC35A5, SLC36A4, SLC38A7, SLC39A14, SLC39A6, SLC44A2, SLC5A3, SLC6A6, SLC7A1, SLC9A1, SLC9A6, SLCO3A1, SLFN5, SLIT2, SLITRK1, SLTM, SLU7, SMAD1, SMAD2, SMAD3, SMAD4, SMAD5, SMARCA2, SMARCA5,
SMARCB1, SMC1A, SMC5, SMG1, SMG5, SMG7, SMG8, SMIM10L1, SMNDC1, SMS, SMURF1, SMURF2, SNN, SNRNP48, SNRNP70, SNRPD1, SNTB2, SNX10, SNX12, SNX13, SNX14, SORT1, SOWAHC, SOX11, SP1,
SP6, SPAST, SPATA13, SPATA2, SPIDR, SPINDOC, SPPL2A, SPTAN1, SPTBN1, SPTLC2, SPTY2D1, SRCAP, SREBF1, SREK1, SREK1IP1, SRI, SRP54, SRP72, SRPK2, SRRM2, SRRT, SRSF3, SRSF9, SS18, SSH1,
SSR3, SSU72, ST13, ST6GALNAC3, ST6GALNAC6, STAG1, STAG3, STARD7, STAT3, STC2, STIL, STK39, STK4, STK40, STX16, STYX, SUCO, SUGP2, SULF2, SUMF1, SUPT16H, SUPT6H, SUPV3L1, SURF4, SUZ12,
SYNCRIP, SYNE2, SYNGAP1, SYNJ1, SYNRG, SYPL1, SZT2, TAB3, TADA2B, TAF1, TALDO1, TANC2, TAOK1, TAOK3, TASOR, TASOR2, TBC1D20, TBC1D32, TBK1, TBL1XR1, TBL3, TCEAL4, TCIM, TCIRG1, TEAD1,
TENM2, TEP1, TES, TESK1, TEX2, TFAP2A, TFPI, TFRC, TGFBR1, TGFBRAP1, TGM2, THAP12, TIA1, TIMELESS, TKT, TLE3, TLN1, TLNRD1, TMA7, TMCC1, TMED10, TMED5, TMED8, TMEFF2, TMEM121B,
TMEM131, TMEM245, TMEM248, TMEM254, TMEM39A, TMEM41B, TMEM50A, TMEM63B, TMEM87B, TMPO, TMPRSS2, TMSB10, TMTC4, TNFAIP3, TNKS, TNPO2, TNPO3, TNRC18, TNRC6B, TOB2, TOM1L1, TOP1, TOP2A, TOPBP1, TOX4,
TP53INP1, TP53INP2, TPM2, TPP1, TPR, TPX2, TRAF3, TRAF4, TRAF6, TRAF7, TRAFD1, TRAM2, TRAPPC10, TRAPPC9, TRIM23, TRIM24, TRIM26, TRIM28, TRIM36, TRIM44, TRIM8, TRIO, TRIP12, TRIP6, TRRAP,
TSC1, TSEN34, TSR1, TTC17, TTL, TTN, TTPAL, TTYH3, TUFM, TXN2, TXNDC5, TXNRD1, U2AF2, UBA1, UBE2D1, UBE2K, UBE2L3, UBE2N, UBE2W, UBE3A, UBE3C, UBE4A, UBFD1, UBQLN1, UBR1,
UBR2, UBR3, UBR4, UBR5, UBR7, UBXN2B, UBXN7, UCK2, UGCG, UGP2, UHMK1, UNC13A, UNC13B, UNC45A, UNKL, UQCRC2, URB2, UROS, USF3, USO1, USP1, USP11, USP15, USP22, USP24,
USP25, USP30, USP31, USP33, USP34, USP42, USP46, USP8, USP9X, UTP20, UTP6, VAMP2, VANGL1, VAPA, VCAN, VCPIP1, VDAC3, VIRMA, VPS26B, VPS29, VPS35, VPS41, VPS45, VSIG10, VTI1B,
WAC, WAPL, WASL, WBP2, WDFY2, WDHD1, WDR26, WDR3, WDR36, WDR82, WDR90, WDTC1, WIPF2, WIPI2, WNK1, WNK2, WSB1, WWC1, XPNPEP1, XPO1, XPO5, XPO7, XPOT, XPR1, XYLT1,
YAP1, YPEL2, YTHDF3, YWHAB, YWHAE, YWHAQ, YY1AP1, ZBED6, ZBTB10, ZBTB18, ZBTB20, ZBTB34, ZBTB37, ZBTB4, ZBTB40, ZBTB41, ZBTB44, ZBTB6, ZC2HC1A, ZC3H11B, ZC3H12A, ZDHHC18, ZDHHC20, ZDHHC5, ZDHHC9,
ZER1, ZFHX3, ZFHX4, ZFP1, ZFR, ZFX, ZFYVE26, ZHX1, ZIC5, ZKSCAN1, ZMIZ1, ZMYM2, ZMYM4, ZMYM5, ZMYND8, ZNF106, ZNF121, ZNF148, ZNF207, ZNF24, ZNF253, ZNF264, ZNF275, ZNF281, ZNF286A,
ZNF292, ZNF318, ZNF322, ZNF384, ZNF385A, ZNF426, ZNF430, ZNF431, ZNF460, ZNF462, ZNF483, ZNF484, ZNF502, ZNF530, ZNF532, ZNF546, ZNF562, ZNF608, ZNF609, ZNF618, ZNF619, ZNF644, ZNF652, ZNF655, ZNF670,
ZNF697, ZNF708, ZNF711, ZNF780B, ZNF823, ZNHIT6, ZSWIM6, ZYG11B, ZYX, ZZEF1, ZZZ3

Targets supported by HITS-CLIP, PAR-CLIP, qCLASH (101):
ADAM9, AFDN, ANXA5, ASXL1, ATAD5, ATG3, ATL3, ATP1A1, ATP5MC3, ATRX, CABLES2, CAPZA1, CASP8, CCDC50, CCNT1, CCT4, CDC25A, CHD2, CLTC, CNN3, DCBLD2, DDI2, DDX5, DHX15, DIP2B,
DYNC1H1, DYRK2, EEA1, EIF3B, EIF4G1, EMC8, FLNB, FN1, FSTL1, GFPT1, GPT2, HERC2, HIC1, HIPK2, HNRNPA1, HNRNPA2B1, IER3, KDM3A, KDM5B, KHSRP, KIF5B, KMT2C, LAPTM4B, LMNB1, LRATD2,
MAP1B, MAP3K11, MAT2A, MIA3, MKNK2, MMD, MOSPD2, MT-ND5, NPEPPS, NRDC, NUAK2, PDIA5, PDXK, PLEC, PLEKHA3, PLK2, POLR3C, PPP1CC, PTPRJ, PTTG1IP, RBM19, RPL13A, RPL23A, RPS6KB1, RUFY3,
SCYL1, SEMA7A, SF3B3, SH3GLB1, SLC25A36, SLC35F5, SLC39A9, SLK, SNX27, SRGAP2, SUCLG1, TAF4B, TGFBI, TGOLN2, TIMCC, TJP1, TM9SF3, TUBB4B, TXNIP, VAPB, WDR6, XPO6, YWHAG, ZFAND3, ZFP36,
ZNF107

Targets supported by HITS-CLIP, qCLASH (23):
ACVR1B, AGPS, ARPC2, ASPSCR1, BUB1, CDC27, DMXL1, ENSG00000289027, ERO1A, ESYT1, EXT1, FBN2, HOXA13, MFN1, NDUFA6, NEMP1, OCRL, PLEKHA8, PTGES, RCHY1, SMCHD1, TMEM33, WDR19

Targets supported by Luciferase Reporter Assay (2):
EDNRA, RET

Targets supported by Luciferase Reporter Assay, PAR-CLIP (2):
CYP1B1, EYA4

Targets supported by Luciferase Reporter Assay, Western Blot, qPCR (1):
THBS2

Targets supported by Other, Western Blot (1):
- PAX3 (paired box 3)

Targets supported by PAR-CLIP (3219):
AK4, AATF, CTU2, ATN1, YLPM1, GOLGA3, TOR1AIP1, PDE1A, STYK1, PPT1, RPF2, LRP10, DHX9, LRRC47, ZNF689, NLE1, HES1, HTR1D, UBAC1, ABHD2, LSM6, SCLT1, SYNE1, C21orf58, PRR11,
AEN, TAF6, EID2, WDR70, MAP1S, GPAA1, SSB, ZNF852, PSMD5, GPR157, LIF, MPP2, CHST9, TNFAIP8, DIPK1A, BCL2L1, MRPS14, DOK2, ZNF335, DHX40, PHRF1, TXNDC12, SNX11, ELP4, EPHA1,
PGAP2, KIAA0232, RHOF, UBE2A, RDH11, CLNS1A, ATOSA, ITGA3, PDP2, TSPYL4, PRPS1, EFCAB14, FKBP1C, ZMYM3, BMAL1, SRRM1, PDHB, PAXIP1, WASF1, SPCS3, GORAB, CCN1, PGD, RHEB, AP1S1,
TLCD1, PRICKLE2, PUS7L, DNAJA1, KLHL21, ZNF621, METTL21A, PTK7, UTP11, CARD11, METTL13, ASPNAT, EML4, ST3GAL4, SHLD3, FADS2, NCAPG2, HMGB1, MYOCD, RPL6, CLCN6, TNFRSF10B, ZBED8, PFKP, CBX3,
URGCP-MRPS24, SLC35B3, CDC25C, ARHGEF17, DEPDC1, UBL5, KCNU1, UBTD2, LTAP1, ZNF518A, DNAJB6, PALS2, PDE12, UBAP2L, EIF1, ADGRA3, NUP85, SH2B1, ZWINT, MRPL2, FHOD1, CARD8, HSPA5, NAPRT, ATF4,
EVI5L, MAPK6, ALAD, CCZ1, NUP37, DMKN, RCC1, MGARP, ERG28, SLC49A4, STIM1, MRPL28, FBXL4, PTPDC1, MEX3C, CALD1, UBE2I, IFIH1, TMT1A, UNC50, SPATS2L, CCDC91, STK11, LAMP1, FBXO5,
TICRR, PUF60, FRAT2, FOXP2, B4GALT1, HSPA1L, DNASE1L3, CDK8, RNPEP, EML5, CHUK, SLC22A31, DHRS3, AC011005.1, SYT4, MPDU1, SNRPE, MICOS10, CDCA5, ABITRAM, PPP2R2A, RAB14, CEP55, MAN2A2, ANAPC11,
GAPDH, CDK16, TRNP1, YIF1B, PEX11B, ORMDL3, COPZ1, SLC35A2, CEP63, ZNF37A, CEP295, RFX5, TFE3, LTBP3, WDR1, GOLGA8B, RAB11FIP4, PSMA1, TEAD2, SACS, THOC3, HAX1, SAMD12, TATDN2, VPS37B,
C1orf21, RBM22, INO80, RFC2, DDX27, SLC15A1, PYGB, NREP, TNIK, B3GAT3, EXO1, CYB5A, DCAF15, PRXL2B, EFNA4, NCKIPSD, MRPS18A, RAP1A, ELL3, CIZ1, ASF1B, SEC11A, MGME1, CXCL16, DTL,
NPAT, TMBIM6, MRPL51, ZNF263, SART1, RBM23, NOL4L, LPCAT4, SQSTM1, KEAP1, ABHD4, CHST3, KCTD10, DFFA, TMEM18, ETF1, HDAC2, TSPAN3, SRGAP3, ELK4, TBX19, MYD88, EIF4A3, HYPK, CACHD1,
ZC3H14, LPIN1, EPPK1, CCT7, MTOR, RBM6, TTLL3, NOMO1, TRIM38, TMEM121, RUSC1, GSE1, LRBA, RBSN, PPDPF, DNTTIP1, ZSCAN32, ZC3H4, PTPN9, ZNF627, SCD, FLYWCH1, WBP11, ANXA4, IWS1,
NCOA4, RNF220, DDR1, SLC4A2, CST6, VWA1, COBLL1, CKAP2L, ZBTB7A, WDR75, CNOT12, NGLY1, TSPAN17, ONECUT3, CC2D2A, RBM4, JMJD1C, NCSTN, USF2, ACBD3, CDKL3, RPLP0, RAE1, MBNL1, GCNT4,
TRAF1, FDPS, NAF1, GNA11, AHRR, PSMB6, RAB11FIP1, RHBDF2, CPSF6, CENPO, ELOVL6, ERCC4, PPP2R2C, GALNT2, ZSWIM4, UBL4A, SLC25A24, ZBTB17, SH3BP5L, DAZAP2, SDC3, RAB3IL1, TUT1, PROCR, GPR63,
PEBP1, UBE2E3, ZSCAN29, USPL1, KIRREL1, PARM1, RPL30, AKT1S1, BCL7C, RBM15, IGF2, TBX1, TSR2, HERC1, MED25, COX15, SPEM1, MFAP1, EMC6, GTPBP4, NLRP2, EIF3G, RNF44, STAMBPL1, ADI1,
TCF3, GSTCD, DBI, AKAP19, KRI1, FAM135A, LIMS2, DNMT1, ATP5MC1, DPP9, TMEM132A, PSMA6, PFKL, CYTH1, IFFO2, SRSF2, ALKBH5, YWHAH, VAV3, HSPD1, ERLIN2, COPE, CCR5, SV2A, ZDHHC17,
PLEKHB2, CCNA2, PMEPA1, TTC33, HNRNPU, PNPLA6, ERCC1, TMC5, CNOT9, SLC39A11, SLC43A1, PARP2, RPL3, CHMP1A, XRN2, MARF1, COMMD2, CHM, ELOB, E2F4, CLPB, AGAP3, ENTPD7, PGAM5, ZNF43,
MDFI, THOC5, KDSR, POP7, LMO7, MCCC2, SPOPL, UBA52, CRACD, MUC13, ORC3, PDIA3, ZFP36L2, CUL3, LSG1, ECE1, MSRB3, UQCC6, TPBG, FBXO48, HEBP1, MYH13, TBL1X, MMP15, TSEN15,
EPOR, OLR1, PPP1R3E, BLOC1S4, CACNB4, POLDIP2, BICRA, BLOC1S3, GBF1, STX5, NDUFB11, DNAJB1, GAS6, ATPAF2, ZNF623, EMC9, ELF4, ADAMTSL2, ARHGEF37, NEMP2, NUP210, C2CD2, KPNA1, DEXI, TM7SF2,
MCTS2, CCNK, NCKAP5L, DNAH2, SDHAF1, CAMSAP3, RNF181, ZNF367, ALPI, RABEPK, STARD3, NUAK1, GABARAPL2, CNOT3, PLPP2, ZNF16, ECSIT, PKM, PRDX1, UBXN8, PMF1, GJB2, MBTPS1, PPP1R7, MPRIP,
CPA4, FCGBP, DTNBP1, XRCC1, WDR45B, ERC1, MCRS1, TAF7, ZNFX1, NCAPG, KLHL11, ORC6, PSMA7, LPCAT1, CDC42EP3, PHLDB2, SLC7A6OS, RPRD1A, SRP14, SNAPIN, SPMIP1, RAB11FIP5, EN2, ABCB9, C11orf58,
HCFC1, FOSL2, RBPJ, ZNF808, CDK9, LRCH4, TCF12, SOCS4, JADE1, PDCD6, CSNK2A1, DCLRE1B, GATB, PLCE1, TIPARP, MYRF, SUDS3, UBXN6, DNAJA3, PCNX3, TEDC2, KIAA1671, CHCHD3, ATOSB, CLN8,
CDKAL1, SNUPN, MRPS5, ETV3, TRIM56, TPGS2, UQCRC1, CLDN12, PLPP3, KCNMB3, MPZL1, USP53, TAB2, ZNF195, NOP2, FER, GOLPH3, SFMBT1, ATP5MJ, HSPA12A, BSPRY, RAB34, SLC16A3, MYT1, RNF6,
SLC3A2, SMG9, MIDEAS, STIP1, YY1, TUBB, MAMDC4, GOT1, TPI1, USP19, SNAPC4, FSHB, RSL1D1, CYB5R3, PYM1, MED15, VCL, NQO2, ZNF146, ECI2, NOP9, PTPN14, SERPINH1, TRPC4AP, NIPAL1,
SWI5, PNPLA2, ENSG00000282988, SBNO1, RRAS, TGIF1, ZNF81, MORC3, NFKB1, TYK2, STRAP, TRIM59, TST, E2F3, ZNF714, OSTC, STX3, TMEM50B, AP3D1, AAMP, XRCC5, TRPM8, RND2, H3C8, IFT54,
PIP5K1C, CWF19L1, POLR3H, TSKS, ZNF3, TOMM40, MYORG, SEPTIN8, PHGDH, PPP1R2, UBE2D4, MGAT4B, SPOCK2, MARCKSL1, TNIP2, CERT1, TAP1, MEF2B, ANGEL2, LITAF, SH2D3A, DHX33, MAP7D1, EIF3K, TBC1D22B,
MYCL, ZC3H7B, RAD23B, DDB2, WDR43, FBXL5, HSP90AB1, SUPT4H1, SF3B2, ZNHIT1, ALKBH4, LUZP1, PRKD2, WARS1, TIMM50, TRIP13, DGKA, KCNQ3, MRPL38, COX7B, PRC1, MGAT2, RIT1, UBE2O, CRKL,
PIGN, SH3YL1, METTL3, CITED1, NAE1, ZNF547, REL, LPL, EXOSC3, CTPS1, SAMD9L, WDR12, PARD6B, ATP1B1, ADAM19, ZFP36L1, METTL16, DCUN1D2, NEK2, GTF2F2, NDUFA8, THAP1, MIDN, ADGRG2, SMARCA1,
JUNB, SELENOI, TMED9, ZNF638, SSR2, NPC1, AIF1L, KANK2, ZNF721, ELL, GRIK4, ZFAND1, C1QBP, CLCN3, FLOT1, ZMYM1, MCAM, HLA-E, ACHE, ARHGEF12, PES1, TMEM43, HNRNPH3, DNPEP, SARS2,
TP53, MARK4, ISG20L2, ZFP37, SSR4, RAD23A, USP3, FBXO32, SHE, HOXB13, ZNF771, PLAUR, PITPNM3, HYAL3, CDH15, CREB3, BMP1, LHX9, UNC93B1, ACADVL, PCNT, NELFB, MYO5C, STRN4, TPPP,
SCAMP2, IQSEC1, PPIE, RHOT1, SAMM50, YARS2, KRT7, IL6R, S100A14, YOD1, IRGQ, KDELR2, SON, RAC3, TOB1, ST3GAL2, CD59, ZKSCAN8, GPBP1, SLC2A1, S100A11, VWA5B2, EPN3, EPN2, PRR12,
SYNPO, PPARD, RBM10, DCLK3, BCAS4, RPL8, FAM241A, BTBD9, HIST2H2AA4, HNRNPAB, ACOX1, FAM120A, E2F1, ABCF1, CGN, NUP155, MAGOH, TSPAN5, RNF187, ITGB5, WARS2, SCFD1, TMCO1, DNAJB14, TUBGCP6,
KATNAL2, NDUFC2, CAMK2N2, IGSF9, SLC4A7, DDX18, HLA-A, POLR1E, GOLGA2, ARHGDIB, PATL1, ZBTB7B, ORC4, AKAP10, PCDH7, PSMA4, PON2, PTDSS1, NOP14, MUC5B, GUCD1, POLR1F, RPL15, GTF3C1, PGGHG,
VKORC1L1, SLC5A6, RASA3, LRP3, MAPKAPK2, BHLHE40, MFAP3, BACH1, SGSM2, MTX3, ADCY9, EEIG2, HGH1, MAGEA12, EZH1, NECTIN1, CDH2, KDM7A, UBTF, PRDM1, COX7A2L, USP38, TAPBP, DHX30, TPD52L2,
TSC22D1, ZNF296, PNN, TLE2, EEF1AKMT3, RASIP1, GM2A, ZNF142, GRAMD1B, SLC4A11, CYC1, OGDH, CLCF1, CTSL, GET1, HACD3, CMKLR1, EXOSC9, DUSP2, VAMP8, FARSA, RPL13, PI4KB, CYB5R5, AACS,
PABPN1, ELOF1, GREM2, RNF40, PERP, ITPR3, LPGAT1, ZBTB5, KLF2, BMP8B, TMEM161A, BYSL, ADGRA1, EIF4E2, KLHL8, OR1L3, CLIC4, ATP12A, TMEM185B, ARID1A, UBE3B, ASF1A, ZNF706, NAGA, BTF3,
PRDM10, LRRC53, DHX38, MTERF3, PANK4, SRP19, DPF2, KLHL26, ZC3H18, COQ9, FGR, ARL8B, GEMIN5, LAT2, SGIP1, DAP3, BLTP3A, LRRN1, TRIR, CYP51A1, PARP4, CFAP298, POM121C, PDCD7, ARHGAP1,
HEPHL1, TMEM232, DAB2IP, CHMP1B, SNCG, UBE2Z, TBCCD1, ESPL1, MRPL19, PRXL2A, NBEAL2, SND1, CEMIP2, MAML1, FOXD4L1, DENND4B, GLOD4, CDCA3, CD63, NUDT16, STK24, TENT5C, GPN2, SREBF2, IMPDH2,
RAB27B, RPL24, ELAVL1, P3H3, MLF2, RAB23, ZNF443, PSMD2, RAB3GAP2, TBKBP1, COX6B2, RAN, PRDM16, NTMT1, LIMD1, FUT8, TRMT9B, TOP1MT, STAG2, PSMD4, CRB2, RAB28, ADAM8, IFI16, SLC35F6,
SNX3, CAV1, SWT1, FASTK, CNPY2, CPNE3, CDK2AP2, FITM2, TUBA1A, DSC2, KMT2E, FAM168B, STOM, PLEKHJ1, INHBA, CHCHD5, LDB1, PCDH10, ZNF543, ETV5, TPRN, TMEM64, PLEKHM3, C1GALT1, CCDC85C,
CHPF, ARK2N, SMPD4, KAT2A, RNF126, KIAA0040, KAT7, ACTB, SRC, SNRNP40, LAMA3, OTUB1, PPP6R3, CEP152, GJB3, LRP12, LRRC8A, ABCC10, NDUFV1, COX11, DALRD3, CCDC28B, HCN3, PTPN22, POLR2A,
TEPSIN, SLC41A1, BRD2, ZNF90, SSR1, VPS18, DUSP3, TRIB1, SMARCC2, CYRIB, CCDC124, MAP2K1, PYGO2, SETD1A, TLR1, TBC1D13, YME1L1, AHNAK, HNRNPDL, TMEM259, EHMT2, FOXC1, WDR77, CSTF1, SACK1H,
TAF5L, ZNF432, CD69, ALCAM, SPATS2, DOC2B, AMFR, DCK, POLA2, ATP6V1B2, SSPOP, AOC3, ADGRE2, VGLL4, HHATL, UVSSA, PRCC, EHBP1L1, SHB, TMEM147, CCDC86, OR12D3, ACTG1, PRMT2, STMN1
